Organism: Mus musculus
Source: miEAA, GO Annotations indirect mature

microRNAs (6):
mmu-miR-1192, mmu-miR-495-3p, mmu-miR-216a-5p, mmu-miR-125b-1-3p, mmu-miR-26a-5p, mmu-miR-146a-5p

microRNA set: epithelial cell proliferation involved in mammary gland duct elongation (GO:0060750)
